Gene set: TG(22:5(7Z,10Z,13Z,16Z,19Z)/22:4(7Z,10Z,13Z,16Z)/22:5(7Z,10Z,13Z,16Z,19Z))
Species: Homo sapiens
Database: Harmonizome dataset HMDB Metabolites of Enzymes
Link: http://www.hmdb.ca/metabolites/HMDB55867
Set type: metabolite
Association: protein-metabolite associations by manual literature curation
Measurement: association by literature curation

Genes (34):
- APOA1 (apolipoprotein A1)
- APOA4 (apolipoprotein A4)
- APOA5 (apolipoprotein A5)
- APOB (apolipoprotein B)
- APOC3 (apolipoprotein C3)
- APOE (apolipoprotein E)
- CD36 (CD36 molecule (CD36 blood group))
- CEL (carboxyl ester lipase)
- CES1 (carboxylesterase 1)
- CETP (cholesteryl ester transfer protein)
- CPT1A (carnitine palmitoyltransferase 1A)
- CPT1B (carnitine palmitoyltransferase 1B)
- CPT2 (carnitine palmitoyltransferase 2)
- DGAT1 (diacylglycerol O-acyltransferase 1)
- DGAT2 (diacylglycerol O-acyltransferase 2)
- LIPA (lipase A, lysosomal acid type)
- LIPC (lipase C, hepatic type)
- LIPE (lipase E, hormone sensitive type)
- LIPF (lipase F, gastric type)
- LIPG (lipase G, endothelial type)
- LPL (lipoprotein lipase)
- MGLL (monoglyceride lipase)
- MOGAT1 (monoacylglycerol O-acyltransferase 1)
- MOGAT2 (monoacylglycerol O-acyltransferase 2)
- MOGAT3 (monoacylglycerol O-acyltransferase 3)
- MTTP (microsomal triglyceride transfer protein)
- P4HB (prolyl 4-hydroxylase subunit beta)
- PLB1 (phospholipase B1)
- PNLIP (pancreatic lipase)
- PNLIPRP1 (pancreatic lipase related protein 1)
- PNLIPRP2 (pancreatic lipase related protein 2 (gene/pseudogene))
- PNPLA3 (patatin like domain 3, 1-acylglycerol-3-phosphate O-acyltransferase)
- PNPLA4 (patatin like domain 4, phospholipase and triacylglycerol lipase)
- SLC27A1 (solute carrier family 27 member 1)
